Organism: Homo sapiens
Source: DGIdb

Targets (14):
- FASN (fatty acid synthase): NCI
- UGT1A10 (UDP glucuronosyltransferase family 1 member A10): NCI
- PRL (prolactin): NCI
- UGT1A4 (UDP glucuronosyltransferase family 1 member A4): NCI
- NTRK1 (neurotrophic receptor tyrosine kinase 1): NCI
- TGM2 (transglutaminase 2): NCI
- EPHA8 (EPH receptor A8): NCI
- HSPA4 (heat shock protein family A (Hsp70) member 4): NCI
- ERBB2 (erb-b2 receptor tyrosine kinase 2): NCI
- HRAS (HRas proto-oncogene, GTPase): NCI
- CDK4 (cyclin dependent kinase 4): NCI
- HSPB2 (heat shock protein family B (small) member 2): NCI
- PTEN (phosphatase and tensin homolog): NCI
- GRB2 (growth factor receptor bound protein 2): NCI

Compound: ANTINEOPLASTIC AGENT
